Organism: Mus musculus
Source: miEAA, GO Annotations indirect mature

microRNAs (37):
mmu-miR-105, mmu-miR-124-3p, mmu-miR-149-5p, mmu-miR-150-5p, mmu-miR-155-5p, mmu-miR-15a-5p, mmu-miR-17-5p, mmu-miR-1971, mmu-miR-1981-5p, mmu-miR-19b-3p, mmu-miR-20a-5p, mmu-miR-223-3p, mmu-miR-24-3p, mmu-miR-26a-5p, mmu-miR-291a-3p, mmu-miR-294-3p, mmu-miR-295-3p, mmu-miR-301b-3p, mmu-miR-302a-3p, mmu-miR-302b-3p, mmu-miR-302d-3p, mmu-miR-3090-3p, mmu-miR-30e-5p, mmu-miR-3110-5p, mmu-miR-324-3p,
mmu-miR-34b-5p, mmu-miR-425-5p, mmu-miR-466d-5p, mmu-miR-466i-5p, mmu-miR-466k, mmu-miR-466l-5p, mmu-miR-5113, mmu-miR-5125, mmu-miR-5127, mmu-miR-541-5p, mmu-miR-687, mmu-miR-9-5p

microRNA set: positive regulation of potassium ion transport (GO:0043268)
